Broad clavicle
Homo sapiens, Human Phenotype Ontology gene annotations

Increased width (cross-sectional diameter) of the clavicles.

Identifier: HP:0000916
Synonyms: Broad clavicles; Broad collarbone
Parent terms: is a Abnormal clavicle morphology

Genes with this phenotype in their diseases (11):
- ARSK (arylsulfatase family member K): mucopolysaccharidosis, type 10 (OMIM:619698, 4/4)
- ATP7A (ATPase copper transporting alpha): occipital horn syndrome (OMIM:304150)
- MMP14 (matrix metallopeptidase 14): Multicentric osteolysis-nodulosis-arthropathy spectrum (ORPHA:371428, frequent)
- MMP2 (matrix metallopeptidase 2): Multicentric osteolysis-nodulosis-arthropathy spectrum (ORPHA:371428, frequent)
- MYSM1 (Myb like, SWIRM and MPN domains 1): Congenital progressive bone marrow failure-B-cell immunodeficiency-skeletal dysplasia syndrome (ORPHA:508542, occasional)
- PTDSS1 (phosphatidylserine synthase 1): Lenz-Majewski hyperostotic dwarfism (OMIM:151050, 5/5)
- PTH1R (parathyroid hormone 1 receptor): Blomstrand lethal chondrodysplasia (ORPHA:50945, very frequent)
- SH3PXD2B (SH3 and PX domains 2B): Frank-Ter Haar syndrome (OMIM:249420)
- SOST (sclerostin): sclerosteosis 1 (OMIM:269500)
- TRIP11 (thyroid hormone receptor interactor 11): achondrogenesis type IA (OMIM:200600)
- WNT7A (Wnt family member 7A): phocomelia, Schinzel type (OMIM:276820, 3/5)
